Phenotype: abnormal testis tunica albuginea morphology
Species: Mus musculus
Database: Mouse Genome Informatics, Mammalian Phenotype annotations of single-gene genotypes
Description: any structural anomaly of the dense fibrous connective tissue layer that covers the testis
Identifier: MP:0013738
Parent terms: is a abnormal testis morphology

Genes whose perturbation gives this phenotype (1):
- Foxc1 (forkhead box C1): Foxc1<tm1Blh>/Foxc1<tm1Blh> PMID:16412416
